Gm12407
Mus musculus, miEAA, NPInter precursor

microRNAs (4):
- mmu-mir-375
- mmu-mir-29a
- mmu-mir-122
- mmu-mir-212
